Organism: Homo sapiens
Source: Probes & Drugs

Targets (6):
- CYP2C9 (cytochrome P450 family 2 subfamily C member 9): biochemical pActivity 4.83
- CYP2D6 (cytochrome P450 family 2 subfamily D member 6 (gene/pseudogene)): biochemical pActivity 4.34
- CYP3A4 (cytochrome P450 family 3 subfamily A member 4): biochemical pActivity 4.94
- FECH (ferrochelatase): biochemical pActivity 4.49
- MET (MET proto-oncogene, receptor tyrosine kinase): inhibitor; biochemical pActivity 8.81; cellular pActivity 6.89; drug target
- MST1R (macrophage stimulating 1 receptor): inhibitor; biochemical pActivity 8.15; cellular pActivity 6.24

Compound: MK-8033
